# leukemia, myeloid, acute; recurrence

Organism: Homo sapiens
Source: Harmonizome dataset GAD Gene-Disease Associations
Set type: disease
Association: gene-disease associations curated from genetic association studies
Measurement: genetic association by data aggregation from genome-wide association and other genetic association studies

disease cluster belonging to disease group cancer (Genetic Association Database)

Genes (16):
CEBPA FLT3 GSTM1 GSTT1 HLA-A HLA-B HLA-C HLA-DRB1 IDH1 IDH2 NPM1 RAD51 RASA1 TP53 WT1 XRCC3
